OMIM Gene-Disease Associations
Organism: Homo sapiens
Source: Harmonizome
Disease- or phenotype-causing gene mutations for heritable human diseases or phenotypes curated from biomedical publications

polymicrogyria, bilateral perisylvian: ADGRG1
tremor, hereditary essential, 3: ETM3
gaze palsy, horizontal, with progressive scoliosis: ROBO3
corneal fleck dystrophy: PIKFYVE
methylmalonate semialdehyde dehydrogenase deficiency: ALDH6A1
spermatogenic failure 7: CATSPER1
chromosome 17q12 duplication syndrome: DUP17Q12
aland island eye disease: CACNA1F
small patella syndrome: TBX4
{graft-versus-host disease, protection against}: IL10
microphthalmia, syndromic 5: OTX2
lymphoproliferative syndrome 1: ITK
muscular dystrophy-dystroglycanopathy (limb-girdle), type c, 2: POMT2
townes-brocks branchiootorenal-like syndrome: SALL1
46xy sex reversal 3: NR5A1
vitelliform macular dystrophy 2: BEST1
diarrhea 5, with tufting enteropathy, congenital: EPCAM
[hereditary persistence of alpha-fetoprotein]: AFP
  Hereditary persistence of alpha-fetoprotein is a benign genetic condition characterized by persistence of high alpha-fetoprotein (AFP) levels throughout life, with no associated clinical disability and thus no need for specific therapy (Orphanet Rare Disease Ontology, Orphanet_168615)
muscular dystrophy, limb-girdle, type 2l: ANO5
muscular dystrophy-dystroglycanopathy (limb-girdle), type c, 14: GMPPB
aneurysmal bone cysts: ANBC
muscular dystrophy, limb-girdle, type ic: CAV3
parathyroid adenoma with cystic changes: CDC73
sacral agenesis with vertebral anomalies: TBXT
sorsby fundus dystrophy: TIMP3
{inflammatory bowel disease 14}: IRF5
epilespy, generalized, with febrile seizures plus, type 8: GEFSP8
fructose-1,6-bisphosphatase deficiency: FBP1
  A carbohydrate metabolic disorder that has_material_basis_in a deficiency of fructose-1,6-bisphosphatase resulting in hypoglycemia and metabolic acidosis on fasting due to insufficient fructose bisphosphatase for gluconeogenesis. (Human Disease Ontology, DOID_5204)
{epilepsy, idiopathic generalized, suscpetibility to, 12}: SLC2A1
{?major affective disorder 2}: MAFD2
